adenylate cyclase-activating G protein-coupled receptor signaling pathway
Homo sapiens, Gene Ontology annotations

A G protein-coupled receptor signaling pathway in which the signal is transmitted via the activation of adenylyl cyclase activity which results in an increase in the intracellular concentration of cyclic AMP (cAMP). This pathway is negatively regulated by phosphodiesterase, which cleaves cAMP and terminates the signaling.

Identifier: GO:0007189
Synonyms: adenylate cyclase-activating GPCR signaling pathway; G protein signaling, adenylate cyclase activating pathway; G protein signaling, adenylyl cyclase activating pathway; G protein signalling, adenylate cyclase activating pathway; G protein signalling, adenylyl cyclase activating pathway; G-protein signaling, adenylate cyclase activating pathway
Parent terms: is a adenylate cyclase-modulating G protein-coupled receptor signaling pathway
Child terms with annotated genes: adenylate cyclase-activating dopamine receptor signaling pathway (9); adenylate cyclase-activating serotonin receptor signaling pathway (5); ligand-independent adenylate cyclase-activating G protein-coupled receptor signaling pathway (2); adenylate cyclase-activating G protein-coupled bile acid receptor signaling pathway (4); adenylate cyclase-activating adrenergic receptor signaling pathway (13)
Aspect: biological process
Evidence codes: IBA biological aspect of ancestor; IC inferred by curator; IDA direct assay; IEA electronic annotation; IGI genetic interaction; IMP mutant phenotype; IPI physical interaction; ISS sequence or structural similarity; NAS non-traceable author statement; TAS traceable author statement

Genes annotated directly (95):
- ABCA1 (ATP binding cassette subfamily A member 1): involved in, IMP PMID:14701824
- ADCY1 (adenylate cyclase 1): involved in, ISS; IBA
- ADCY2 (adenylate cyclase 2): involved in, ISS; IBA
- ADCY3 (adenylate cyclase 3): involved in, IDA PMID:29311635; ISS; IBA; IEA
- ADCY5 (adenylate cyclase 5): involved in, IMP PMID:24700542; IBA
- ADCY6 (adenylate cyclase 6): involved in, IDA PMID:17110384; IDA PMID:17916776; IBA
- ADCY9 (adenylate cyclase 9): involved in, IDA PMID:9628827; IBA; IEA
- ADCYAP1 (adenylate cyclase activating polypeptide 1): involved in, IMP PMID:23800469; IDA PMID:32004469; IDA PMID:35477937; IMP PMID:35477937; 3 more
- ADCYAP1R1 (ADCYAP receptor type I): involved in, IDA PMID:32004469; IDA PMID:36385145
- ADGRD1 (adhesion G protein-coupled receptor D1): involved in, IDA PMID:22025619; IDA PMID:35418678; IDA PMID:35418679; IDA PMID:35447113; 2 more
- ADGRF1 (adhesion G protein-coupled receptor F1): involved in, IDA PMID:35418679; IBA
- ADGRG2 (adhesion G protein-coupled receptor G2): involved in, IDA PMID:29393851; IDA PMID:33303626; IDA PMID:34234254
- ADGRG4 (adhesion G protein-coupled receptor G4): involved in, IDA PMID:35418677
- ADGRG5 (adhesion G protein-coupled receptor G5): involved in, IDA PMID:35418678; IDA PMID:37673336; IEA
- ADM (adrenomedullin): involved in, IDA PMID:10882736; IDA PMID:18434369; IDA PMID:20074556; IBA
- ADORA2A (adenosine A2a receptor): involved in, IDA PMID:21393508; IBA; IEA
- ADRA2A (adrenoceptor alpha 2A): involved in, ISS PMID:12529373
- ADRB1 (adrenoceptor beta 1): involved in, IC PMID:12391161; IEA
- AKAP6 (A-kinase anchoring protein 6): involved in, NAS PMID:16177794
- APP (amyloid beta precursor protein): involved in, IGI with ComplexPortal:CPX-3187, RAMP3, CALCR (part of amylin receptor signaling pathway) PMID:22500019
- AVPR2 (arginine vasopressin receptor 2): involved in, IDA PMID:1534149; IDA (has input GNAS; part of adenylate cyclase-activating G protein-coupled receptor signaling pathway) PMID:33742150
- CALCA (calcitonin related polypeptide alpha): involved in, IDA PMID:11014233; IDA PMID:14722252; IBA
- CALCR (calcitonin receptor): involved in, NAS PMID:1331173; IDA PMID:14722252; IDA PMID:15563840; IGI with RAMP2, ADM (part of amylin receptor signaling pathway) PMID:22500019; 8 more
- CALCRL (calcitonin receptor like receptor): involved in, IPI with RAMP1 PMID:10882736; IPI with RAMP2 PMID:10882736; IPI with RAMP3 PMID:10882736; IPI with RAMP2 PMID:20074556; 7 more
- CRHR1 (corticotropin releasing hormone receptor 1): involved in, IDA PMID:18292205; IDA PMID:32004469; IDA PMID:32004470; IBA; 1 more
- CRHR2 (corticotropin releasing hormone receptor 2): involved in, IDA PMID:11329063; IDA PMID:32004470
- CXCL10 (C-X-C motif chemokine ligand 10): involved in, IDA PMID:12782716
- CXCL11 (C-X-C motif chemokine ligand 11): involved in, IDA PMID:12782716
- CXCL9 (C-X-C motif chemokine ligand 9): involved in, IDA PMID:12782716
- CXCR3 (C-X-C motif chemokine receptor 3): involved in, IDA PMID:12782716
- DGKQ (diacylglycerol kinase theta): involved in, IMP PMID:24369117
- DRD1 (dopamine receptor D1): involved in, IDA PMID:11500503; IDA PMID:2144334; IEA
- DRD5 (dopamine receptor D5): involved in, IDA PMID:11500503; IEA
- FBN1 (fibrillin 1): involved in, IDA PMID:27087445
- GAL (galanin and GMAP prepropeptide): involved in, IDA (occurs in cortical cell of adrenal gland) PMID:17982695; IBA
- GCGR (glucagon receptor): involved in, IDA PMID:28514451; IBA
- GHRH (growth hormone releasing hormone): acts upstream of or within, IDA PMID:3008329 | involved in, IDA PMID:1333056; IDA PMID:7680413; ISS; IEA
- GHRHR (growth hormone releasing hormone receptor): involved in, IDA PMID:1333056; IDA PMID:7680413; IBA; IEA
- GIP (gastric inhibitory polypeptide): involved in, IDA (part of gastric inhibitory peptide signaling pathway) PMID:26572091; IEA
- GIPR (gastric inhibitory polypeptide receptor): involved in, IDA (part of gastric inhibitory peptide signaling pathway) PMID:26572091; IEA
- GLP1R (glucagon like peptide 1 receptor): involved in, IDA PMID:28514449; IBA; IEA
- GNAL (G protein subunit alpha L): involved in, ISS (part of sensory perception of smell)
- GNAS (GNAS complex locus): involved in, IDA PMID:10200251; IDA PMID:12135370; IDA PMID:12391161; IDA (occurs in platelet; occurs in fibroblast) PMID:12719376; 5 more
- GPER1 (G protein-coupled estrogen receptor 1): involved in, IDA PMID:15539556; IEA
- GPHA2 (glycoprotein hormone subunit alpha 2): involved in, IDA PMID:12045258; IMP PMID:12045258
- GPHB5 (glycoprotein hormone subunit beta 5): involved in, IDA PMID:12045258; IMP PMID:12045258
- GPR119 (G protein-coupled receptor 119): involved in, IEA; IBA
- GPR161 (G protein-coupled receptor 161): involved in, IDA PMID:38326651; ISS; IBA; IEA
- GPR26 (G protein-coupled receptor 26): involved in, IDA PMID:17363172; IBA
- GPR3 (G protein-coupled receptor 3): involved in, TAS PMID:7639700; IBA
- GPR4 (G protein-coupled receptor 4): involved in, IMP PMID:12955148; IDA PMID:17462861; IMP PMID:20211729; IDA PMID:22110680; 4 more
- GPR6 (G protein-coupled receptor 6): involved in, TAS PMID:7832990; IBA
- GPR65 (G protein-coupled receptor 65): involved in, IDA PMID:15326175; IDA PMID:15618224; IDA PMID:20855608; IDA PMID:39753132; 1 more
- GPR68 (G protein-coupled receptor 68): involved in, IDA PMID:39753132
- GPR78 (G protein-coupled receptor 78): involved in, IDA PMID:17363172; IBA
- HRH2 (histamine receptor H2): involved in, TAS PMID:9725260
- HRH3 (histamine receptor H3): involved in, TAS PMID:10347254
- HTR4 (5-hydroxytryptamine receptor 4): involved in, IDA PMID:9603189
- IAPP (islet amyloid polypeptide): involved in, IGI with ComplexPortal:CPX-3187, RAMP3, CALCR (part of amylin receptor signaling pathway) PMID:22500019
- LHCGR (luteinizing hormone/choriogonadotropin receptor): involved in, ISS; IBA; IEA
- MAPK7 (mitogen-activated protein kinase 7): involved in, NAS PMID:16177794
- MC1R (melanocortin 1 receptor): involved in, IDA PMID:19329486; IDA PMID:19743876; IDA PMID:8463333; IBA; 1 more
- MC2R (melanocortin 2 receptor): involved in, IDA PMID:1325670; IDA PMID:19329486; IBA; IEA
- MC3R (melanocortin 3 receptor): involved in, IDA PMID:19329486; IDA PMID:19743876; IDA PMID:8463333; IBA; 1 more
- MC4R (melanocortin 4 receptor): involved in, IDA PMID:19329486; IDA PMID:19743876; IDA PMID:29311635; IDA PMID:33858992; 2 more
- MC5R (melanocortin 5 receptor): involved in, IDA PMID:19329486; IDA PMID:37524700; IBA; IEA
- MRGPRE (MAS related GPR family member E): involved in, IDA (part of intracellular glucose homeostasis) PMID:40446798
- OPN4 (opsin 4): involved in, IDA PMID:35274137; IEA
- OR1A1 (olfactory receptor family 1 subfamily A member 1): involved in, IDA PMID:27642093; IDA PMID:27916747
- OR1E3 (olfactory receptor family 1 subfamily E member 3 (gene/pseudogene)): involved in, IDA PMID:15741602
- OR1G1 (olfactory receptor family 1 subfamily G member 1): involved in, IDA PMID:15741602
- OR51E2 (olfactory receptor family 51 subfamily E member 2): involved in, IMP PMID:29249973; IDA PMID:36922591
- OR6A2 (olfactory receptor family 6 subfamily A member 2): involved in, IDA PMID:41570822; IEA
- PF4 (platelet factor 4): involved in, IDA PMID:12782716
- POMC (proopiomelanocortin): involved in, IDA PMID:1325670; IDA PMID:8392067; IDA PMID:8463333; IDA (part of positive regulation of melanin biosynthetic process) PMID:8463333; 2 more
- PTGER2 (prostaglandin E receptor 2): involved in, IDA PMID:8078484; ISS; IBA; IEA
- PTGER4 (prostaglandin E receptor 4): involved in, IDA PMID:16204467; IDA PMID:8078484; IBA
- PTGIR (prostaglandin I2 receptor): involved in, IMP (occurs in smooth muscle cell of the pulmonary artery; happens during positive regulation of smooth muscle cell proliferation) PMID:20622039; IMP (occurs in smooth muscle cell of the pulmonary artery) PMID:20622039; IBA; IEA
- PTH (parathyroid hormone): acts upstream of or within, IDA PMID:90087 | involved in, IMP PMID:11604398; IBA
- PTH1R (parathyroid hormone 1 receptor): involved in, IDA PMID:27160269; IDA PMID:30975883; IDA PMID:35932760; IDA PMID:8397094; 3 more
- PTHLH (parathyroid hormone like hormone): acts upstream of or within, IDA PMID:9832460 | involved in, IBA
- RAMP1 (receptor activity modifying protein 1): involved in, IPI with CALCRL PMID:10882736; IDA PMID:14722252; IPI with CALCRL PMID:9620797
- RAMP2 (receptor activity modifying protein 2): involved in, IPI with CALCRL PMID:10882736; IPI with CALCRL PMID:20074556; NAS PMID:21649645; IPI with CALCRL PMID:22102369; 1 more
- RAMP3 (receptor activity modifying protein 3): involved in, IPI with CALCRL PMID:10882736; NAS PMID:21649645; IGI with UniProtKB:P12969-PRO_0000004122, CALCR (part of amylin receptor signaling pathway) PMID:22500019
- RAPGEF3 (Rap guanine nucleotide exchange factor 3): involved in, NAS PMID:16177794
- SCT (secretin): involved in, IDA PMID:32811827; IEA
- SCTR (secretin receptor): involved in, IDA PMID:32811827; ISS; IEA
- TAAR1 (trace amine associated receptor 1): involved in, IDA PMID:12719376; IDA PMID:31399635; IDA PMID:36100653; IDA PMID:37935376; 4 more
- TAAR5 (trace amine associated receptor 5): involved in, IDA PMID:23393561; ISS; IEA
- TACR1 (tachykinin receptor 1): involved in, IDA PMID:11279104; ISS; IEA
- TRH (thyrotropin releasing hormone): involved in, IDA PMID:35940204
- TSHR (thyroid stimulating hormone receptor): involved in, IMP PMID:12045258; IBA
- VIP (vasoactive intestinal peptide): involved in, IDA PMID:36385145; IDA PMID:8933357; IDA PMID:9603988; IEA
- VIPR1 (vasoactive intestinal peptide receptor 1): involved in, IDA PMID:36385145; IEA
- VIPR2 (vasoactive intestinal peptide receptor 2): involved in, IMP PMID:35477937; IDA PMID:8933357; IEA

Genes annotated directly: involved in, IBA (38):
ADCY4, ADCY8, ADGRF2P, ADGRF3, ADGRF4, ADGRF5, ADGRG6, ADM5, ADORA2B, CALCB, CNR1, CNR2, GNA13, GNAQ, GPR12, GPR157, LPAR1, LPAR2, LPAR3, PRKACB, PRKACG, PRKAR1B, PRKAR2A, PRKAR2B, PRKX,
PTGER1, PTGER3, PTGFR, RXFP1, RXFP2, S1PR1, S1PR2, S1PR3, S1PR4, S1PR5, TBXA2R, UCN2, UCN3

Genes annotated directly: involved in, IEA (12):
ADRB2 ADRB3 GALR1 GALR2 GCG GNAI2 GPR62 GPRC6A MRGPRD RAP1A RAP1B RIT2

Genes annotated directly: involved in, IBA; IEA (5):
ADCY7, ADM2, FSHR, PRKACA, PRKAR1A

Genes annotated directly: involved in, ISS; IEA (6):
- TACR2 (tachykinin receptor 2)
- TACR3 (tachykinin receptor 3)
- FFAR4 (free fatty acid receptor 4)
- ADISSP (adipose secreted signaling protein)
- TAAR9 (trace amine associated receptor 9)
- TAC1 (tachykinin precursor 1)

Genes annotated directly: involved in, ISS (7):
TAAR6, GNAI1, OR5V1, TCP11, ADGRL3, OR5AN1, TAC3

Shown not to apply (1):
- ADCY10 (adenylate cyclase 10): involved in, TAS PMID:12609998

Complexes and other annotated entities (4):
- Amylin receptor 3 complex: involved in, IGI with ComplexPortal:CPX-1134, IAPP, UniProtKB:P12969-PRO_0000004122 PMID:22500019
- Thyrostimulin thyroid-stimulating hormone complex: involved in, IDA PMID:12045258
- Adrenomedullin receptor AM2 complex: involved in, NAS PMID:21649645
- Adrenomedullin receptor AM1 complex: involved in, NAS PMID:21649645

Further genes annotated to more specific terms (14):
- ADRA1A (adrenoceptor alpha 1A)
- ADRA1B (adrenoceptor alpha 1B)
- ADRA1D (adrenoceptor alpha 1D)
- CHGA (chromogranin A)
- DRD3 (dopamine receptor D3)
- GNB1 (G protein subunit beta 1)
- GNG2 (G protein subunit gamma 2)
- GPBAR1 (G protein-coupled bile acid receptor 1)
- GPR101 (G protein-coupled receptor 101)
- GPR61 (G protein-coupled receptor 61)
- HTR6 (5-hydroxytryptamine receptor 6)
- HTR7 (5-hydroxytryptamine receptor 7)
- MRGPRX4 (MAS related GPR family member X4)
- RAPGEF2 (Rap guanine nucleotide exchange factor 2)
